Disease: digenic dyskeratosis congenita
Species: Mus musculus
Database: Alliance of Genome Resources disease annotations
Description: A dyskeratosis congenita characterized by combination of mucocutaneous features including abnormal skin pigmentation, nail dystrophy, thin hair, and oral leukoplakia that has material basis in heterozygous mutation in the TYMS gene combined with a specific haplotype in the ENOSF1 gene, both of which reside on chromosome 18p11.
Identifier: DOID:0060984
Synonyms: DKCD; dyskeratosis congenita, digenic; TYMS-RELATED DISORDER
Parent terms: is a dyskeratosis congenita
Evidence codes: IEA electronic annotation

Associated genes (1):
- Tyms (thymidylate synthase): implicated via orthology, IEA based on TYMS (Hsa)
